Gene set: membrane region
Species: Homo sapiens
Database: Harmonizome dataset LOCATE Curated Protein Localization Annotations
Description: A membrane that is a part of a larger membrane. Examples include the apical region of the plasma membrane of an epithelial cell and the various regions of the endoplasmic reticulum membrane. (Gene Ontology, GO_0098589)
Link: http://locate.imb.uq.edu.au/searchpages/HumanGO:0098589.shtml
Set type: cellular component
Association: protein-cellular component associations from low-throughput or high-throughput protein localization assays
Measurement: association by data aggregation

Genes (47):
- ABCC6 (ATP binding cassette subfamily C member 6)
- AJAP1 (adherens junctions associated protein 1)
- APP (amyloid beta precursor protein)
- AQP3 (aquaporin 3 (Gill blood group))
- AQP4 (aquaporin 4)
- ATP5F1B (ATP synthase F1 subunit beta)
- CD44 (CD44 molecule (IN blood group))
- CD58 (CD58 molecule)
- CDH1 (cadherin 1)
- CDH2 (cadherin 2)
- CDH5 (cadherin 5)
- CHRM3 (cholinergic receptor muscarinic 3)
- EGFR (epidermal growth factor receptor)
- GUCY2C (guanylate cyclase 2C)
- HEPH (hephaestin)
- HTR1A (5-hydroxytryptamine receptor 1A)
- ICAM2 (intercellular adhesion molecule 2)
- IL6R (interleukin 6 receptor)
- KATNAL2 (katanin catalytic subunit A1 like 2)
- KCND2 (potassium voltage-gated channel subfamily D member 2)
- KCNJ10 (potassium inwardly rectifying channel subfamily J member 10)
- KCNJ15 (potassium inwardly rectifying channel subfamily J member 15)
- KCNJ4 (potassium inwardly rectifying channel subfamily J member 4)
- M6PR (mannose-6-phosphate receptor, cation dependent)
- MAP4K2 (mitogen-activated protein kinase kinase kinase kinase 2)
- MOG (myelin oligodendrocyte glycoprotein)
- NGFR (nerve growth factor receptor)
- PDXDC1 (pyridoxal dependent decarboxylase domain containing 1)
- PKD1 (polycystin 1, transient receptor potential channel interacting)
- SCNN1A (sodium channel epithelial 1 subunit alpha)
- SLC10A1 (solute carrier family 10 member 1)
- SLC12A2 (solute carrier family 12 member 2)
- SLC14A2 (solute carrier family 14 member 2)
- SLC15A1 (solute carrier family 15 member 1)
- SLC16A1 (solute carrier family 16 member 1)
- SLC22A2 (solute carrier family 22 member 2)
- SLC30A5 (solute carrier family 30 member 5)
- SLC34A2 (solute carrier family 34 member 2)
- SLC38A4 (solute carrier family 38 member 4)
- SLC4A4 (solute carrier family 4 member 4)
- SLC5A1 (solute carrier family 5 member 1)
- SLC7A10 (solute carrier family 7 member 10)
- SLCO1B1 (solute carrier organic anion transporter family member 1B1)
- STXBP2 (syntaxin binding protein 2)
- TSC2 (TSC complex subunit 2)
- UPK3A (uroplakin 3A)
- ZKSCAN8P1 (ZKSCAN8 pseudogene 1)
